Organism: Homo sapiens
Source: miEAA, NPInter mature

microRNAs (7):
hsa-miR-532-3p, hsa-miR-155-3p, hsa-miR-365b-3p, hsa-miR-193b-3p, hsa-miR-425-5p, hsa-miR-136-3p, hsa-miR-365a-3p

microRNA set: TTN-AS1
